# negative regulation of DNA biosynthetic process

Organism: Gallus gallus
Source: Gene Ontology annotations
Aspect: biological process
Evidence codes: IEA electronic annotation

Any process that stops, prevents or reduces the frequency, rate or extent of DNA biosynthetic process.

Genes annotated directly (3):
- ANKRD1 (ankyrin repeat domain 1): involved in, IEA
- FAM129B (family with sequence similarity 129 member B): involved in, IEA
- DACH1 (dachshund family transcription factor 1): involved in, IEA

Further genes annotated to more specific terms (12):
- DCP2 (decapping mRNA 2)
- NAT10 (N-acetyltransferase 10)
- TEN1 (TEN1 CST complex subunit)
- POT1 (protection of telomeres 1)
- PIF1 (PIF1 5'-to-3' DNA helicase)
- HNRNPU (heterogeneous nuclear ribonucleoprotein U)
- ACD (adrenocortical dysplasia homolog)
- STN1 (STN1, CST complex subunit)
- EXOSC10 (exosome component 10)
- PINX1 (PIN2 (TERF1) interacting telomerase inhibitor 1)
- GN3L (G protein nucleolar 3 like)
- TERF1 (telomeric repeat binding factor 1)

Identifier: GO:2000279
Synonyms: negative regulation of DNA anabolism; negative regulation of DNA biosynthesis; negative regulation of DNA formation; negative regulation of DNA synthesis
Parent terms: is a negative regulation of macromolecule biosynthetic process; is a negative regulation of DNA metabolic process; is a regulation of DNA biosynthetic process
Regulates: negatively regulates DNA biosynthetic process
Child terms with annotated genes: negative regulation of telomere maintenance via telomerase (12)
